# WAY-323259

Organism: Homo sapiens
Source: Probes & Drugs

Targets (4):
- KDM4E (lysine demethylase 4E): biochemical pActivity 4.5
- LMNA (lamin A/C): biochemical pActivity 7.9
- MAPT (microtubule associated protein tau): biochemical pActivity 4.75
- RORC (RAR related orphan receptor C): biochemical pActivity 6.1
